Organism: Homo sapiens
Source: Enrichr library Orphanet Augmented 2021
Set type: genes associated with a disease
Resource: http://www.orphadata.org/

Genes (101):
TAOK1 ZNF407 TRIP11 MKLN1 PARGP1 REV3L ZNF644 ZNF148 MGA SMG1 PHIP FRYL PHC3 NPAT ZNF451 USP24 TTBK2 SKIC3 ERCC6L2 SNX13 USP34 VPS13C UBR1 ZNF292 MON2
SENP6 PPP1R12A USP47 SMG1P1 RICTOR SHPRH PPIP5K2 RLIM RAPGEF6 MED13 UBA6 ZNF638 RC3H2 CEP350 UBR5 HECTD1 SMC5 DENND4C BLTP1 ASH1L SECISBP2L PIKFYVE TTC21B LTN1 NEK1
AQR KIAA0586 KDM5A ZBED6 VPS13B ARFGEF1 WAPL TOGARAM1 MYCBP2 PCM1 TRIP12 TRPM7 XRN1 WDR7 RIF1 RALGAPA1 TMF1 ATAD2B RANBP2 USP33 SETX CHD9 GAPVD1 PHF3 SPG11
TBC1D32 RAB3GAP2 VPS13A TRAPPC8 MYO9A ERBIN CEP192 BRAF USP37 VPS50 BIRC6 HELZ BRWD1 ZBTB11 DDX6 TASOR DPP8 YTHDC2 BDP1 DMXL1 WASHC4 SBNO1 ZNF484 HERC1 UBR3
POLK

Gene set: Johanson-Blizzard syndrome ORPHA:2315
